Phenotype: premature death (part 3 of 3)
Species: Mus musculus
Database: Mouse Genome Informatics, Mammalian Phenotype annotations of single-gene genotypes
Description: death after weaning age, but before the normal life span (Mus: after 3 weeks of age)
Identifier: MP:0002083
Synonyms: abnormal survival/ lethality; reduced life span; reduced lifespan; short life span; shorter life span; survival: premature death
Parent terms: is a abnormal survival
Child terms with annotated genes: pregnancy-related premature death (23); decreased tumor-free survival time (21); sudden unexpected death in epilepsy (1)

Genes whose perturbation gives this phenotype, continued:
- Ndfip1: Ndfip1<Gt(RRD002)Byg>/Ndfip1<Gt(RRD002)Byg> PMID:17137798
- Lyz2: Lyz2<tm1(HBEGF)Mtka>/Lyz2<+> PMID:17404282
- Gabra1 (gamma-aminobutyric acid type A receptor subunit alpha 1): Gabra1<tm2Geh>/Gabra1<tm2Geh> PMID:15660664; Gabra1<tm2.1Geh>/Gabra1<+> PMID:15660664
- Hcn2: Hcn2<ap>/Hcn2<ap> PMID:19150498; Hcn2<ap>/Hcn2<ap> PMID:21593326; Hcn2<tm1.2Lex>/Hcn2<tm1.2Lex> PMID:21903816
- Gli2: Gli2<tm3(Gli1)Alj>/Gli2<tm3(Gli1)Alj> PMID:11748151
- Ddb2: Ddb2<tm1Pra>/Ddb2<tm1Pra> PMID:15558025; Ddb2<tm1Pra>/Ddb2<+> PMID:15558025
- Ercc2: Ercc2<tm1Jhjh>/Ercc2<tm2(ERCC2)Jhjh> PMID:9651581; Ercc2<tm2(ERCC2)Jhjh>/Ercc2<tm2(ERCC2)Jhjh> PMID:17020410; Ercc2<tm3Jhjh>/Ercc2<tm3Jhjh> PMID:16904611
- Flt3: Flt3<tm2.1Dosm>/Flt3<+> PMID:24255108; Flt3<tm1.1Dosm>/Flt3<+> PMID:24255108
- Irs2: Irs2<tm1Mfw>/Irs2<tm1Mfw> PMID:14617753
- Pcmt1: Pcmt1<tm1Scl>/Pcmt1<tm1Scl> PMID:9177182; Pcmt1<tm1Shs>/Pcmt1<tm1Shs> PMID:9482793
- Smn1: Smn1<tm1Msd>/Smn1<tm1Rako> PMID:19497369
- Abraxas1: Abraxas1<tm1.1Bwng>/Abraxas1<tm1.1Bwng> PMID:25066119; Abraxas1<tm1.1Bwng>/Abraxas1<+> PMID:25066119
- Mef2a: Mef2a<tm1Eno>/Mef2a<tm1Eno> PMID:12379849
- Rps7: Rps7<Mtu>/Rps7<+> PMID:23382688; Rps7<Zma>/Rps7<+> PMID:23382688
- Lemd2: Lemd2<em1Eno>/Lemd2<em1Eno> PMID:36377660
- Slc19a3 (solute carrier family 19, member 3): Slc19a3<tm1Said>/Slc19a3<tm1Said> PMID:19879271; Slc19a3<tm1.1Nwak>/Slc19a3<tm1.1Nwak> PMID:28665968; Slc19a3<tm1Said>/Slc19a3<tm1Said> PMID:28665968
- Ethe1: Ethe1<tm1.1Zev>/Ethe1<tm1.1Zev> PMID:19136963
- Iqsec2: Iqsec2<em1Frk>/Y PMID:31978606
- Eif2b5: Eif2b5<tm1.1Vdk>/Eif2b5<tm1.1Vdk> PMID:26974157
- H2-Ab1: H2-Ab1<bm12>/H2-Ab1<bm12> PMID:2358682
- Abcc9: Abcc9<tm1Cfb>/Abcc9<tm1Cfb> PMID:11562480; Abcc9<tm1Cfb>/Abcc9<tm1Cfb> PMID:12122112; Abcc9<em1Nich>/Abcc9<+> PMID:30089727; 1 more
- Large1: Large1<myd>/Large1<myd> PMID:939913; Large1<enr-Tg(MbpReg)36Pop>/Large1<enr-Tg(MbpReg)36Pop> PMID:7506762
- Atcay: Atcay<ji>/Atcay<ji>; Atcay<ji>/Atcay<ji> PMID:14556008
- Nsmce2: Nsmce2<Gt(AA0032)Wtsi>/Nsmce2<+> PMID:26443207
- Rrm2b: Rrm2b<tm1Ynak>/Rrm2b<tm1Ynak> PMID:12858174; Rrm2b<Gt(OST85254)Lex>/Rrm2b<Gt(OST85254)Lex> PMID:15723268; Rrm2b<em1Mem>/Rrm2b<em1Mem> PMID:32876667; 1 more
- Atp8a2: Atp8a2<wl-vmd>/Atp8a2<wl-vmd> PMID:1634998; Atp8a2<tm1Rsmy>/Atp8a2<tm1Rsmy> PMID:24413176
- 5430431A17Rik: 5430431A17Rik<em1Doca>/5430431A17Rik<em1Doca> PMID:30177572
- Rnf8: Rnf8<Gt(RRR260)Byg>/Rnf8<Gt(RRR260)Byg> PMID:20385750; Rnf8<Gt(AS0574)Wtsi>/Rnf8<Gt(AS0574)Wtsi> PMID:20385750; Rnf8<Gt(AS0574)Wtsi>/Rnf8<+> PMID:20385750
- Socs7 (suppressor of cytokine signaling 7): Socs7<tm1Wsa>/Socs7<tm1Wsa> PMID:15494444
- Pitpna: Pitpna<vb>/Pitpna<vb> PMID:9182797
- Tsil: Tsil<Tg(Myc)12ALvn>/Tsil<Tg(Myc)12ALvn> PMID:8786139
- Tbce: Tbce<pmn>/Tbce<pmn> PMID:1641039
- Pbx4: Pbx4<em2Hncs>/Pbx4<em2Hncs> PMID:38230761
- Galc: Galc<tm1Wngr>/Galc<tm1Wngr> PMID:11461188; Galc<twi>/Galc<twi> PMID:12270695; Galc<twi-5J>/Galc<twi-5J> PMID:23620143; 2 more
- Nfia: Nfia<tm1Rmg>/Nfia<tm1Rmg> PMID:17553984
- Zfp521: Zfp521<tm1Nohk>/Zfp521<tm1Nohk> PMID:24676388
- Nos2: Nos2<tm1Mrl>/Nos2<tm1Mrl> PMID:16024729
- Il2ra: Il2ra<tm1Dw>/Il2ra<tm1Dw> PMID:7584142
- Tusc2: Tusc2<tm1Avi>/Tusc2<tm1Avi> PMID:17318811; Tusc2<tm1Avi>/Tusc2<+> PMID:17318811; Tusc2<tm1Avi>/Tusc2<tm1Avi> PMID:28351997
- Grm1: Grm1<tm1Dgen>/Grm1<tm1Dgen>; Grm1<m1Btlr>/Grm1<m1Btlr>
- Sall4: Sall4<tm1Ryn>/Sall4<+> PMID:16790473; Sall4<tm2Ryn>/Sall4<+> PMID:16790473; Sall4<tm1Bili>/Sall4<+> PMID:17557835; 1 more
- Aqp2: Aqp2<cph>/Aqp2<cph> PMID:16641094; Aqp2<tm1(cre)Blyg>/Aqp2<tm1(cre)Blyg> PMID:17229678
- Rassf9 (Ras association (RalGDS/AF-6) domain family (N-terminal) member 9): Rassf9<Tg(PDLIM7*)2Cml>/Rassf9<Tg(PDLIM7*)2Cml> PMID:21445300
- Kat6a: Kat6a<tm1.1Glac>/Kat6a<tm1.1Glac> PMID:19264921
- Scyl1: Scyl1<tm1.1Spel>/Scyl1<tm1.1Spel> PMID:23175812
- Npr3: Npr3<lgj-2J>/Npr3<lgj-2J> PMID:10468599
- Npc2: Npc2<tm1Plob>/Npc2<tm1Plob> PMID:15071184
- Ssbp2: Ssbp2<tm1Lana>/Ssbp2<tm1Lana> PMID:20348955
- hml: hml/hml PMID:21179397
- Glra1: Glra1<nmf11>/Glra1<nmf11>; Glra1<m1Cpai>/Glra1<m1Cpai> PMID:28724750
- Rogdi: Rogdi<tm1.2Ics>/Rogdi<tm1.2Ics> PMID:38172607
- Thbs2: Thbs2<tm1Bst>/Thbs2<tm1Bst> PMID:9442117
- Timp3: Timp3<tm1Rkho>/Timp3<tm1Rkho> PMID:11560951; Timp3<tm1Osya>/Timp3<tm1Osya> PMID:23144462
- Mapkapk5 (MAP kinase-activated protein kinase 5): Mapkapk5<tm1Pqs>/Mapkapk5<tm1Pqs> PMID:17254968
- Stk36: Stk36<tm1Lex>/Stk36<tm1Lex> PMID:21746835
- Psen1: Psen1<tm2Psgh>/Psen1<tm2Psgh> PMID:11804702
- Aggf1 (angiogenic factor with G patch and FHA domains 1): Aggf1<Gt(PT036)Byg>/Aggf1<+> PMID:27522498
- Sqstm1: Sqstm1<tm1Hwl>/Sqstm1<tm1Hwl> PMID:22222206
- Gnptab: Gnptab<nym>/Gnptab<nym> PMID:25107912
- Cmah: Cmah<tm1Ykoz>/Cmah<+> PMID:17296732; Cmah<tm1Ykoz>/Cmah<tm1Ykoz> PMID:17296732
- Nexmif: Nexmif<tm1(KOMP)Wtsi>/Y PMID:31704787
- Myo5a: Myo5a<d-l31J>/Myo5a<d-l31J>; Myo5a<d-n2J>/Myo5a<d-n2J> PMID:9560409; Myo5a<d-l32J>/Myo5a<d-l32J>; 2 more
- Ndufs4: Ndufs4<tm1.1Rpa>/Ndufs4<tm1.1Rpa> PMID:18396137; Ndufs4<fky>/Ndufs4<fky> PMID:22535952; Ndufs4<tm1.1Rpa>/Ndufs4<tm1.1Rpa> PMID:22653057
- Cdk5r1: Cdk5r1<tm1Lht>/Cdk5r1<tm1Lht> PMID:9010203
- Itpkb: Itpkb<tm1Ssch>/Itpkb<tm1Ssch> PMID:14517551
- Nr5a1 (nuclear receptor subfamily 5, group A, member 1): Nr5a1<tm1Klp>/Nr5a1<tm1Klp> PMID:7491115
- Amph: Amph<tm1Pdc>/Amph<tm1Pdc> PMID:11879655
- Npr1: Npr1<tm1Mae>/Npr1<tm1Mae> PMID:15769452
- Asah1: Asah1<tm1Medin>/Asah1<tm1Medin> PMID:23681708; Asah1<tm1.2Geno>/Asah1<tm1.2Geno> PMID:29908121
- Nos1: Nos1<tm1Plh>/Nos1<tm1Plh> PMID:12788381; Nos1<tm1Plh>/Nos1<tm1Plh> PMID:16024729
- Cers1: Cers1<to>/Cers1<to> PMID:15248193
- Htt: Htt<tm2Detl>/Htt<+> PMID:11152661; Htt<tm6Mem>/Htt<tm8Mem> PMID:11709539
- Scn8a: Scn8a<4J>/Scn8a<4J> PMID:15170223; Scn8a<6J>/Scn8a<6J> PMID:15170223; Scn8a<dmu>/Scn8a<dmu> PMID:11532991; 6 more
- Tnf: Tnf<tm2Gkl>/Tnf<tm2Gkl> PMID:10204494; Tnf<Bpsm1>/Tnf<+> PMID:26195802; Tnf<em4Boui>/Tnf<+> PMID:33210082
- Wasf1: Wasf1<Gt(VICTR37)1Kwak>/Wasf1<Gt(VICTR37)1Kwak> PMID:12716942
- Fkbp1a: Fkbp1a<tm1Zuk>/Fkbp1a<tm1Zuk> PMID:9461216
- Rara: Rara<tm1Ipc>/Rara<tm1Ipc> PMID:8394014
- Phip: Phip<Gt(RRJ571)Byg>/Phip<Gt(RRJ571)Byg> PMID:20816727
- Atrn: Atrn<mg-6J>/Atrn<mg-6J> PMID:11444801
- Cxcl12 (C-X-C motif chemokine ligand 12): Cxcl12<tm3.1(HBEGF/EGFP)Tng>/Cxcl12<+> PMID:20850355
- Rnd3: Rnd3<Gt(OST364657)Lex>/Rnd3<Gt(OST364657)Lex> PMID:21552537
- Selenop: Selenop<tm1Kohr>/Selenop<tm1Kohr> PMID:12521380; Selenop<tm1Rfb>/Selenop<tm1Rfb> PMID:12574155
- Inpp5d (inositol polyphosphate-5-phosphatase D): Inpp5d<tm1Rkh>/Inpp5d<tm1Rkh> PMID:9620849; Inpp5d<m1Btlr>/Inpp5d<m1Btlr>; Inpp5d<tm1Dmt>/Inpp5d<tm1Dmt> PMID:10197978; 2 more
- Foxf1: Foxf1<tm1Rhc>/Foxf1<+> PMID:11437453
- Stub1: Stub1<tm1Lex>/Stub1<tm1Lex>
- Efemp1 (epidermal growth factor-containing fibulin-like extracellular matrix protein 1): Efemp1<tm2Lmar>/Efemp1<tm2Lmar> PMID:17872905
- Edn3: Edn3<tm1Ywa>/Edn3<tm1Ywa> PMID:8001160
- Clcn7: Clcn7<tm4.1Tjj>/Clcn7<tm4.1Tjj> PMID:20430974; Clcn7<tm1.1Teti>/Clcn7<tm1.1Teti> PMID:24185277; Clcn7<tm1.1Mawa>/Clcn7<tm1.1Mawa> PMID:28942122; 2 more
- Ctla4: Ctla4<tm1All>/Ctla4<tm1All> PMID:9256476; Ctla4<tm1Shr>/Ctla4<tm1Shr> PMID:7584144; Ctla4<tm1Shr>/Ctla4<tm1Shr> PMID:10453003; 2 more
- Gstk1 (glutathione S-transferase kappa 1): Gstk1<tm1Pgb>/Gstk1<tm1Pgb> PMID:21826057
- Ndufs6: Ndufs6<Gt(AR0138)Wtsi>/Ndufs6<Gt(AR0138)Wtsi> PMID:22474353
- Adamts13: Adamts13<tm1Dgi>/Adamts13<tm1Dgi> PMID:16200209
- 4930453N24Rik: 4930453N24Rik<din>/4930453N24Rik<din> PMID:8830097
- Ar: Ar<tm4(AR)Dmr>/Y PMID:16981011
- Vgll4: Vgll4<tm1b(EUCOMM)Hmgu>/Vgll4<tm1b(EUCOMM)Hmgu> PMID:30789911
- Spi1: Spi1<tm1.1Dgt>/Spi1<tm1.1Dgt> PMID:15146183; Spi1<tm1.3Dgt>/Spi1<tm1.3Dgt> PMID:16311598; Spi1<tm1.3Dgt>/Spi1<tm1.3Dgt> PMID:15146183; 1 more
- Nfe2l2: Nfe2l2<tm1Mym>/Nfe2l2<tm1Mym> PMID:11576348
- Prdx1: Prdx1<tm1Rave>/Prdx1<tm1Rave> PMID:12891360
- Nkx2-2 (NK2 homeobox 2): Nkx2-2<tm2.1Suss>/Nkx2-2<tm2.1Suss> PMID:22056672
- Sgpl1: Sgpl1<Gt(ROSA)78Sor>/Sgpl1<Gt(ROSA)78Sor> PMID:17143286; Sgpl1<Gt(OST58278)Lex>/Sgpl1<Gt(OST58278)Lex> PMID:19119317
- Cd2ap: Cd2ap<tm1Shaw>/Cd2ap<tm1Shaw> PMID:10514378; Cd2ap<em1Irgu>/Cd2ap<em1Irgu> PMID:30612599
- Dnajc11: Dnajc11<spc>/Dnajc11<spc> PMID:25111180
- Adgrf5: Adgrf5<tm1.2Bstc>/Adgrf5<tm1.2Bstc> PMID:23684610
- Stim1: Stim1<tm3Ics>/Stim1<+> PMID:30576443
- Cfap45: Cfap45<em1Hmd>/Cfap45<em1Hmd> PMID:33139725
- Plcg2 (phospholipase C, gamma 2): Plcg2<tm1Ichi>/Plcg2<tm1Ichi> PMID:19056831; Plcg2<al>/Plcg2<al> PMID:19056831
- Scn5a: Scn5a<tm1Pec>/Scn5a<+> PMID:11533705; Scn5a<tm1.1Iba>/Scn5a<+> PMID:30144447
- Mgp: Mgp<tm1Kry>/Mgp<tm1Kry> PMID:9052783
- Slc2a4: Slc2a4<tm1Mch>/Slc2a4<tm1Mch> PMID:7675081
- Lztr1: Lztr1<tm1a(EUCOMM)Wtsi>/Lztr1<+> PMID:30442762; Lztr1<em2Tumg>/Lztr1<+> PMID:39352760
- Cacnb4: Cacnb4<lh>/Cacnb4<lh>
- Gata1: Gata1<tm2Sho>/Gata1<tm2Sho> PMID:12149188; Gata1<tm1Mym>/Gata1<+> PMID:9657742; Gata1<tm2Sho>/Y PMID:12149188
- Sptssb: Sptssb<Tvrm122>/Sptssb<Tvrm122> PMID:26438849
- F9: F9<tm1Dws>/Y PMID:9354664
- Map3k14: Map3k14<aly>/Map3k14<aly> PMID:8299692
- Hgs: Hgs<tn>/Hgs<tn>; Hgs<tn>/Hgs<tn> PMID:6024256
- Aff2: Aff2<tm1Dln>/Y PMID:11923441
- Cbll: Cbll<Tg(Alb-KL)7-2Mhos>/Cbll<Tg(Alb-KL)7-2Mhos> PMID:16039563
- Jag1: Jag1<Ndr>/Jag1<Ndr> PMID:29162437
- Dnmt3a: Dnmt3a<tm1Enl>/Dnmt3a<tm1Enl> PMID:10555141; Dnmt3a<tm3.2Enl>/Dnmt3a<tm3.2Enl> PMID:15215868
- Il6st (interleukin 6 signal transducer): Il6st<tm1Ard>/Il6st<tm1Ard> PMID:11457894
- Ppp3r1: Ppp3r1<tm1.1Jhon>/Ppp3r1<tm1.1Jhon> PMID:32882262
- Ighm: Ighm<tm1(Bcl6)Rdf>/? PMID:15894265
- Myb: Myb<tm1Jof>/Myb<tm1Jof> PMID:12941699
- Ednrb: Ednrb<tm1Ywa>/Ednrb<tm1Ywa> PMID:8001159; Ednrb<WS4>/Ednrb<WS4> PMID:11773966; Ednrb<s-l>/Ednrb<s-l> PMID:5917257; 2 more
- crf16: crf16/crf16 PMID:12955145
- Atr: Atr<tm1Bal>/Atr<+> PMID:10691732; Atr<tm1Ofc>/Atr<tm1Ofc> PMID:19620979
- Bcl2: Bcl2<tm1Sjk>/Bcl2<tm1Sjk> PMID:8402909; Bcl2<tm1Mpin>/Bcl2<tm1Mpin> PMID:8755480; Bcl2<tm1Dlo>/Bcl2<tm1Dlo> PMID:11709185; 3 more
- Klf3: Klf3<m1Cmhd>/Klf3<+> PMID:23874215
- Vdr: Vdr<tm1Ska>/Vdr<tm1Ska> PMID:11385068; Vdr<tm2.1Ska>/Vdr<tm2.1Ska> PMID:23389957
- Bmi1: Bmi1<tm1Brn>/Bmi1<tm1Brn> PMID:7926765; Bmi1<tm1Brn>/Bmi1<tm1Brn> PMID:18366140
- Kcnt1: Kcnt1<em1Pqt>/Kcnt1<em1Pqt> PMID:36173683
- Gadd45a: Gadd45a<tm1Ajf>/Gadd45a<tm1Ajf> PMID:11970874
- Kdm6a: Kdm6a<Gt(RRA094)Byg>/Y PMID:23028370; Kdm6a<tm1b(EUCOMM)Wtsi>/Y PMID:23028370
- Dclre1a: Dclre1a<tm1Rleg>/Dclre1a<tm1Rleg> PMID:16260620; Dclre1a<tm1Rleg>/Dclre1a<+> PMID:16260620
- Chuk: Chuk<tm2Yhu>/Chuk<tm2Yhu> PMID:23597566
- Ngf (nerve growth factor): Ngf<tm1.1Blhe>/Ngf<+> PMID:23091165; Ngf<tm1(NGF*)Cat>/Ngf<tm1(NGF*)Cat> PMID:30612733
- Spta1: Spta1<sph-2Bc>/Spta1<sph-2Bc> PMID:6841965; Spta1<sph-ha>/Spta1<sph-ha> PMID:8355480; Spta1<sph>/Spta1<sph> PMID:9373273
- Iqgap2: Iqgap2<tm1Vs>/Iqgap2<tm1Vs> PMID:18180285
- Slc4a10: Slc4a10<tm1.1Cahb>/Slc4a10<tm1.1Cahb> PMID:18165320
- Chfr: Chfr<tm1Jc>/Chfr<tm1Jc> PMID:15793587; Chfr<tm1Jc>/Chfr<+> PMID:15793587
- Agr2: Agr2<tm1.1Lex>/Agr2<tm1.1Lex> PMID:23209296
- Sack1h: Fam83h<tm1.1Jpsi>/Fam83h<tm1.1Jpsi> PMID:26788537
- Cfap52: Cfap52<em1Cya>/Cfap52<em1Cya> PMID:37236356
- Prkn: Prkn<tm1Roo>/Prkn<tm1Roo> PMID:17623040
- Lbr: Lbr<Gt(XE569)Byg>/Lbr<Gt(XE569)Byg> PMID:18621876
- Mmp14: Mmp14<tm1Hbh>/Mmp14<tm1Hbh> PMID:10520996; Mmp14<tm1Ski>/Mmp14<tm1Ski> PMID:16926191; Mmp14<sabe>/Mmp14<sabe>; 1 more
- Son: Son<em1.1Bcgen>/Son<+> PMID:38290089
- Mbp: Mbp<shi>/Mbp<shi> PMID:9010205; Mbp<jve>/Mbp<jve> PMID:25708149; Mbp<shi>/Mbp<shi> PMID:6168677; 1 more
- Slc17a7: Slc17a7<tm1Lex>/Slc17a7<tm1Lex> PMID:19574394; Slc17a7<tm1Edw>/Slc17a7<tm1Edw> PMID:15118123
- Col10a1: Col10a1<tm1Bhr>/Col10a1<tm1Bhr> PMID:10811836
- Dab1: Dab1<tm2Cpr>/Dab1<tm2Cpr> PMID:10959835; Dab1<tm1Cpr>/Dab1<tm1Cpr> PMID:10959835
- Foxp3: Foxp3<sf>/Y PMID:16590412; Foxp3<sf>/Y PMID:2053595; Foxp3<tm2Flv>/Y PMID:17220876; 2 more
- Ppp3ca: Ppp3ca<tm1Jse>/Ppp3ca<tm1Jse> PMID:16735444
- Mir146: Mir146<tm1.1Bal>/Mir146<tm1.1Bal> PMID:21576471; Mir146<tm1.1Bal>/Mir146<tm1.1Bal> PMID:21555486; Mir146<tm2.1Bal>/Mir146<tm2.1Bal> PMID:21555486
- Sod1 (superoxide dismutase 1, soluble): Sod1<m1H>/Sod1<m1H> PMID:25468678
- Lepr: Lepr<db-3J>/Lepr<db-3J> PMID:6993269; Lepr<db-5J>/Lepr<db-5J> PMID:16123339; Lepr<db-NCSU>/Lepr<db-NCSU> PMID:10666131
- Siah1a: Siah1a<tm1Ddlb>/Siah1a<tm1Ddlb> PMID:11884614
- Ids: Ids<tm1Muen>/Y PMID:16505002; Ids<tm1Muen>/Y PMID:17876721; Ids<tm1Dkji>/Y PMID:20652491
- Socs1: Socs1<tm2Wehi>/Socs1<tm2Wehi> PMID:11606785
- Dand5: Dand5<tm1Belo>/Dand5<tm1Belo> PMID:15466485
- Degs1: Degs1<Gt(OST368559)Lex>/Degs1<Gt(OST368559)Lex> PMID:17339025
- Idc (iris dysplasia with cataract): Idc/Idc<+> PMID:7035547
- Igf1: Igf1<tm1.1Dlr>/Igf1<tm1.1Dlr> PMID:9731712
- Cfc1: Cfc1<tm1Mms>/Cfc1<tm1Mms> PMID:10521397
- Bcl6: Bcl6<tm1Htno>/Bcl6<tm1Htno> PMID:10533607
- Vkorc1 (vitamin K epoxide reductase complex, subunit 1): Vkorc1<tm1.1Jobg>/Vkorc1<tm1.1Jobg> PMID:19492146
- Shank3: Shank3<tm2.1Bux>/Shank3<tm2.1Bux> PMID:30302388
- Tpp2: Tpp2<tm1.1Gnie>/Tpp2<tm1.1Gnie> PMID:18362329
- Scn1b: Scn1b<tm1.1Bion>/Scn1b<tm1.1Bion> PMID:20628201
- gro28: gro28/gro28 PMID:12955145
- Parl: Parl<tm1.1Bdes>/Parl<tm1.1Bdes> PMID:16839884; Parl<tm1.1Bdes>/Parl<tm1.1Bdes> PMID:30578322
- Serpini2: Serpini2<pq>/Serpini2<pq> PMID:16184191
- Uqcrfs1: Uqcrfs1<tm1.1Hek>/Uqcrfs1<+> PMID:22028811
- Tpp1: Tpp1<tm1Plob>/Tpp1<tm1Plob> PMID:15483130; Tpp1<tm1Dgen>/Tpp1<tm1Dgen>; Tpp1<tm1Plob>/Tpp1<tm1Plob> PMID:18343701; 3 more
- Zmpste24 (zinc metallopeptidase, STE24): Zmpste24<tm1Sgy>/Zmpste24<tm1Sgy> PMID:12235369; Zmpste24<tm1Otin>/Zmpste24<tm1Otin> PMID:11923874; Zmpste24<tm1Sgy>/Zmpste24<tm1Sgy> PMID:20421363; 1 more
- Slc25a46: Slc25a46<atc>/Slc25a46<atc> PMID:28376086
- Irs1: Irs1<smla>/Irs1<smla> PMID:20837540
- Plg: Plg<tm1Jld>/Plg<tm1Jld> PMID:9294211; Plg<tm1Jld>/Plg<tm1Jld> PMID:17395831; Plg<tm1Jld>/Plg<tm1Jld> PMID:8929539; 1 more
- Elp2: Elp2<em2Bjw>/Elp2<em2Bjw> PMID:33976153; Elp2<em2Bjw>/Elp2<em3Bjw> PMID:33976153
- Rint1: Rint1<tm1Whl>/Rint1<+> PMID:17470549
- Cfap53: Cfap53<em1Cya>/Cfap53<em1Cya> PMID:34124066
- Fdxr: Fdxr<tm1Xch>/Fdxr<+> PMID:28747430
- Asxl2 (ASXL transcriptional regulator 2): Asxl2<Gt(AQ0356)Wtsi>/Asxl2<Gt(AQ0356)Wtsi> PMID:19270745
- epf: epf/epf PMID:544688
- Fdx1: Fdx1<tm1Xch>/Fdx1<+> PMID:38251655
- Cux1: Cux1<tm1Rhsc>/Cux1<tm1Rhsc> PMID:11739170; Cux1<tm1Ejn>/Cux1<tm1Ejn> PMID:15143175
- Tenm3: Tenm3<tm1Cal>/Tenm3<tm1Cal> PMID:17803360
- Arv1: Arv1<tm1.2Radr>/Arv1<tm1.2Radr> PMID:26479315; Arv1<tm1.2Geno>/Arv1<tm1.2Geno> PMID:29491146
- Ctsf (cathepsin F): Ctsf<tm1Hap>/Ctsf<tm1Hap> PMID:16508006
- Cecr2: Cecr2<tm1.1Hemc>/Cecr2<tm1.1Hemc> PMID:20589882
- Scamp5: Scamp5<tm1Smoc>/Scamp5<tm1Smoc> PMID:32020363
- Impa1: Impa1<Rgsc01846>/Impa1<Rgsc01846> PMID:24554717
- Slc6a5: Slc6a5<trsl>/Slc6a5<trsl>
- Ninj1: Ninj1<tm1b(KOMP)Wtsi>/Ninj1<tm1b(KOMP)Wtsi> PMID:23690620
- Akap10 (A kinase anchor protein 10): Akap10<Gt(RRC139)Byg>/Akap10<Gt(RRC139)Byg> PMID:17485678; Akap10<Gt(RRC139)Byg>/Akap10<+> PMID:17485678
- Myh6: Myh6<tm1.1Jpsc>/Myh6<tm2Jse> PMID:24829265
- Rel: Rel<tm1Brv>/Rel<tm1Brv> PMID:9529314
- Colq: Colq<tm1Jrs>/Colq<tm1Jrs> PMID:10087275; Colq<tm2Jrs>/Colq<tm2Jrs> PMID:10087275
- Kmt2a: Kmt2a<tm1(AFF1)Ksy>/Kmt2a<+> PMID:16551973; Kmt2a<tm1(MLL1/ERT)Divo>/? PMID:22516260
- Lat: Lat<tm1.1Lov>/Lat<tm1.1Lov> PMID:12065840; Lat<tm2.1Mal>/Lat<tm2.1Mal> PMID:12970761
- hl: hl/hl PMID:13675267
- Tle5: Tle5<tm1Grid>/Tle5<tm1Grid> PMID:8573724
- Sp4: Sp4<tm1Krc>/Sp4<tm1Krc> PMID:11007485
- Il1rn: Il1rn<tm1Nick>/Il1rn<tm1Nick> PMID:10637274
- Rfwd3: Rfwd3<tm1.1Dtch>/Rfwd3<tm1.1Dtch> PMID:28691929
- Atm: Atm<tm1Awb>/Atm<tm1Awb> PMID:8689683; Atm<tm1Fwa>/Atm<tm1Fwa> PMID:10716718; Atm<tm1Led>/Atm<tm1Led> PMID:11389091; 5 more
- Rab8a: Rab8a<tm1.2Aha>/Rab8a<tm1.2Aha> PMID:17597763; Rab8a<tm1Aha>/Rab8a<tm1Aha> PMID:17597763; Rab8a<tm1.2Aha>/Rab8a<tm1.2Aha> PMID:24213529
- Hax1: Hax1<tm1Jni>/Hax1<tm1Jni> PMID:18288109; Hax1<tm1.1Gach>/Hax1<tm1.1Gach> PMID:20865787
- Ctsa: Ctsa<tm1Adz>/Ctsa<tm1Adz> PMID:7590240
- Kcnj6: Kcnj6<wv>/Kcnj6<wv>
- Agrn: Agrn<nmf380>/Agrn<nmf380> PMID:21890498
- Tgm2: Tgm2<tm1Gml>/Tgm2<tm1Gml> PMID:16294209
- Zmynd10: Zmynd10<tm1(KOMP)Wtsi>/Zmynd10<tm1(KOMP)Wtsi> PMID:29601588
- Sgsh: Sgsh<mps3a>/Sgsh<mps3a> PMID:10561464
- Odad2: Odad2<b2b643Clo>/Odad2<b2b643Clo> PMID:23849778
- Pi4k2a: Pi4k2a<Gt(AK0094)Wtsi>/Pi4k2a<Gt(AK0094)Wtsi> PMID:19581584
- Cubn: Cubn<tm1Sarg>/Cubn<+> PMID:16787536
- Mxi1: Mxi1<tm1Rdp>/Mxi1<tm1Rdp> PMID:9624006
- Ank: Ank<ank>/Ank<ank> PMID:7276519; Ank<tm1.1Kng>/Ank<tm1.1Kng> PMID:16869722; Ank<tm1.1Ejr>/Ank<tm1.1Ejr> PMID:19257826
- Actb: Actb<tm1(PyVT)Arge>/Actb<+> PMID:14661057
- Gabbr2: Gabbr2<tm1Arca>/Gabbr2<tm1Arca> PMID:15451409
- Src (src proto-oncogene, non-receptor tyrosine kinase): Src<tm1Sor>/Src<tm1Sor> PMID:1997203
- Slc29a3: Slc29a3<tm1Lex>/Slc29a3<tm1Lex> PMID:22174130
- Plau: Plau<tm1Mlg>/Plau<tm1Mlg> PMID:20466854
- Sgcd: Sgcd<tm1Kcam>/Sgcd<tm1Kcam> PMID:10481911; Sgcd<tm1Mcn>/Sgcd<tm1Mcn> PMID:10862711
- Trp63: Trp63<tm2Brd>/Trp63<+> PMID:16107615; Trp63<tm1.1Elrf>/Trp63<tm1.1Elrf> PMID:19570515; Trp63<tm1Fmc>/Trp63<+> PMID:15837625
- Ctnnb1: Ctnnb1<tm1(Nfkbia)Rsu>/Ctnnb1<+> PMID:11585809
- Atp7a (ATPase, copper transporting, alpha polypeptide): Atp7a<Mo-pew3J>/Y; Atp7a<Mo-pew3J>/Atp7a<Mo-pew3J>; Atp7a<Mo-blo>/Y; 2 more
- Tlx2: Tlx2<tm1Sjk>/Tlx2<tm1Sjk> PMID:9176491; Tlx2<tm1Htno>/Tlx2<tm1Htno> PMID:9259577; Tlx2<tm1.1(cre)Rpk>/Tlx2<tm1.1(cre)Rpk> PMID:15803212
- alp: alp/alp PMID:22896273
- Ntmt1 (N-terminal Xaa-Pro-Lys N-methyltransferase 1): Ntmt1<tm1(NCOM)Mfgc>/Ntmt1<tm1(NCOM)Mfgc> PMID:25843235
- Snap91: Snap91<tm1.1Tmar>/Snap91<tm1.1Tmar> PMID:26412491
- Rps12: Rps12<em1.1Nbakr>/Rps12<+> PMID:37272618
- bella: bella/bella PMID:22028674
- Alox15: Alox15<tm1Fun>/Alox15<tm1Fun> PMID:17043146
- Tubb4a: Tubb4a<em1Avan>/Tubb4a<em1Avan> PMID:32463361; Tubb4a<Jit>/Tubb4a<Jit> PMID:35171680; Tubb4a<Jit>/Tubb4a<tm1(KOMP)Wtsi> PMID:35171680
- Foxo3 (forkhead box O3): Foxo3<tm1.1Rdp>/Foxo3<tm1.1Rdp> PMID:17254969
- Fancf: Fancf<tm1Nki>/Fancf<tm1Nki> PMID:21915857
- Spag6l: Spag6l<tm1Jfs>/Spag6l<tm1Jfs> PMID:12167721
- Hoxb8: Hoxb8<tm1Omm>/Hoxb8<tm1Omm> PMID:14623233
- Ank1 (ankyrin 1, erythroid): Ank1<Rbc2>/Ank1<Rbc2> PMID:19179303; Ank1<M1Wlst>/Ank1<M1Wlst> PMID:21193012
- Trib2: Trib2<Tg(Thy1-Trh/APP*)2.1Ingm>/Trib2<Tg(Thy1-Trh/APP*)2.1Ingm> PMID:21900558
- Ikzf1: Ikzf1<tm1.1(Pax5)Mbu>/Ikzf1<+> PMID:16968900; Ikzf1<plstc>/Ikzf1<+> PMID:12871645; Ikzf1<tm1Kge>/Ikzf1<+> PMID:7585946; 1 more
- Chordc1: Chordc1<tm1Mbra>/Chordc1<+> PMID:25678499
- Bcl2l11: Bcl2l11<tm1.1Ast>/Bcl2l11<tm1.1Ast> PMID:10576740; Bcl2l11<tm1.1Ast>/Bcl2l11<+> PMID:10576740
- Br: Br/Br<+>
- Gne: Gne<tm1.1Masn>/Gne<tm1.1Masn> PMID:22253810
- Rad50: Rad50<tm2Jpt>/Rad50<tm2Jpt> PMID:12208847; Rad50<tm1Jpt>/Rad50<tm2Jpt> PMID:16357220; Rad50<tm2Jpt>/Rad50<tm2Jpt> PMID:16357220; 1 more
- Tyr: Tyr<c-20FATw>/Tyr<c-20FATw> PMID:574104
- Mirc33: Mirc33<tm1.1Cwh>/Mirc33<tm1.1Cwh> PMID:22772450; Mirc33<tm1.1Wtsi>/Mirc33<tm1.1Wtsi> PMID:30346946
- Terc: Terc<tm1Rdp>/Terc<tm1Rdp> PMID:12505991; Terc<tm1Rdp>/Terc<tm1Rdp> PMID:17785530
- Per2: Per2<tm1Brd>/Per2<tm1Brd> PMID:12372299
- Fen1: Fen1<tm3.1Bhsh>/Fen1<tm3.1Bhsh> PMID:17589521
- Scarb2: Scarb2<tm1Psa>/Scarb2<tm1Psa> PMID:12620969; Scarb2<tm1Psa>/Scarb2<tm1Psa> PMID:25316793
- Eif2b4: Eif2b4<tm1.1Vdk>/Eif2b4<tm1.1Vdk> PMID:26974157
- Pax7: Pax7<tm1Pgr>/Pax7<tm1Pgr> PMID:8631261; Pax7<tm1.1(HBEGF,-EYFP)Mal>/Pax7<tm1.1(HBEGF,-EYFP)Mal> PMID:21828093
- Drd1: Drd1<tm1Jcd>/Drd1<tm1Jcd> PMID:7809078
- Oxr1: Oxr1<tm1a(EUCOMM)Wtsi>/Oxr1<tm1a(EUCOMM)Wtsi> PMID:26668325
- Msi1: Msi1<tm1Okn>/Msi1<tm1Okn> PMID:12407178
- Platr4: Platr4<em#Dlsp>/Platr4<em#Dlsp> PMID:36347239
- Nedd4l: Nedd4l<tm1Shkr>/Nedd4l<tm1Shkr> PMID:21505443
- Plod1: Plod1<tm1Soin>/Plod1<tm1Soin> PMID:17197443
- Bad: Bad<tm1Sjk>/Bad<tm1Sjk> PMID:12876200
- Rela: Rela<tm2.1Gho>/Rela<tm2.1Gho> PMID:20713516
- Slc26a2 (solute carrier family 26 (sulfate transporter), member 2): Slc26a2<tm1Aros>/Slc26a2<tm1Aros> PMID:15703192
- Bhlha15: Bhlha15<tm2(Kras)Skz>/Bhlha15<+> PMID:16397237
- Ndufa1 (NADH:ubiquinone oxidoreductase subunit A1): Ndufa1<tm1.1Nay>/Y PMID:28506826
- Rxrg: Rxrg<tm1Ysa>/Rxrg<tm1Ysa> PMID:10336693
- Col4a1 (collagen, type IV, alpha 1): Col4a1<deltaex40>/Col4a1<+> PMID:16598045
- Ppm1d: Ppm1d<tm1Lad>/Ppm1d<tm1Lad> PMID:11809801
- Sp6 (trans-acting transcription factor 6): Sp6<tm1Yoya>/Sp6<tm1Yoya> PMID:18156176
- Pts: Pts<tm1Thny>/Pts<tm1Thny> PMID:12734191
- Ighmbp2: Ighmbp2<nmd-2J>/Ighmbp2<nmd-2J> PMID:7749225; Ighmbp2<nmd-2J>/Ighmbp2<nmd-2J> PMID:15069027; Ighmbp2<nmd>/Ighmbp2<nmd> PMID:7749225
- Pms2: Pms2<tm1.1Wed>/Pms2<tm1.1Wed> PMID:20624957; Pms2<tm1Lisk>/Pms2<tm1Lisk> PMID:17785530; Pms2<tm2(cre)Lisk>/Pms2<tm2(cre)Lisk> PMID:18264106
- Notch2: Notch2<tm1.1Hhtg>/Notch2<tm1.1Hhtg> PMID:28856714
- Snx10 (sorting nexin 10): Snx10<tm1a(EUCOMM)Raba>/Snx10<tm1a(EUCOMM)Raba> PMID:25811986
- Ercc5: Ercc5<tm3Shm>/Ercc5<tm3Shm> PMID:15082767
- Ncf2 (neutrophil cytosolic factor 2): Ncf2<tm1b(EUCOMM)Wtsi>/Ncf2<tm1b(EUCOMM)Wtsi> PMID:28471497; Ncf2<tm1b(EUCOMM)Wtsi>/Ncf2<+> PMID:28471497
- Tsc1: Tsc1<tm1.1Djk>/Tsc1<+> PMID:11875047; Tsc1<tm1Hin>/Tsc1<+> PMID:11438694
- Actn4: Actn4<tm1Mrpk>/Actn4<tm1Mrpk> PMID:12782671
- B3gnt5 (UDP-GlcNAc:betaGal beta-1,3-N-acetylglucosaminyltransferase 5): B3gnt5<tm1Big>/B3gnt5<tm1Big> PMID:21087515; B3gnt5<tm2.1Big>/B3gnt5<tm2.1Big> PMID:21087515
- Stag1: Stag1<Gt(P099A04)Wrst>/Stag1<+> PMID:22415365
- Mpv17: Mpv17/Mpv17 PMID:10820170
- Fxn: Fxn<tm1Mkn>/Fxn<tm1Pand> PMID:11852098
- Klhl20: Klhl20<Gt(XF202)Byg>/Klhl20<Gt(XF202)Byg> PMID:22511632
- Ptpn22: Ptpn22<tm1.1Draw>/Ptpn22<tm1.1Draw> PMID:23619366
- Rbm20: Rbm20<em1Hide>/Rbm20<em1Hide> PMID:33110103; Rbm20<em3Wguo>/Rbm20<em3Wguo> PMID:35041844; Rbm20<em2Wguo>/Rbm20<em2Wguo> PMID:35394688
- Mboat7: Mboat7<tm1Lex>/Mboat7<tm1Lex> PMID:21746835; Mboat7<tm1Arai>/Mboat7<tm1Arai> PMID:23097495; Mboat7<tm1a(KOMP)Wtsi>/Mboat7<tm1a(KOMP)Wtsi> PMID:23472195
- Med30: Med30<m1Btlr>/Med30<m1Btlr>
- Rfx2: Rfx2<tm1Hncs>/Rfx2<tm1Hncs> PMID:26853561
- Sls: Sls/Sls
- Tgfbr2 (transforming growth factor, beta receptor II): Tgfbr2<tm1.1Hcd>/Tgfbr2<+> PMID:24355923
- Hoxb2: Hoxb2<tm1Fmr>/Hoxb2<tm1Fmr> PMID:10230789; Hoxb2<tm1Mrc>/Hoxb2<tm1Mrc> PMID:9012503
- Pnpla8: Pnpla8<tm1Rigr>/Pnpla8<tm1Rigr> PMID:36719796
- Camk2a: Camk2a<tm1.1Oyam>/Camk2a<tm1.1Oyam> PMID:19515929; Camk2a<tm1.1Oyam>/Camk2a<+> PMID:19515929
- Aqp11: Aqp11<tm1Lex>/Aqp11<tm1Lex> PMID:16107722; Aqp11<tm1Lex>/Aqp11<tm1Lex> PMID:18701606
- Smad3 (SMAD family member 3): Smad3<tm1Cxd>/Smad3<tm1Cxd> PMID:10064594; Smad3<tm1Par>/Smad3<tm1Par> PMID:9753318; Smad3<tm1Cxd>/Smad3<tm1Cxd> PMID:11906909
- Sk: Sk/Sk<+>
- E2f1: E2f1<tm1Meg>/E2f1<tm1Meg> PMID:8653790
- Acd: Acd<acd>/Acd<acd>
- Itga7: Itga7<tm1Burk>/Itga7<tm1Burk> PMID:22798625
- Elk3: Elk3<tm1Wlyk>/Elk3<tm1Wlyk> PMID:11566878
- Flna: Flna<tm1.2Caw>/Flna<+> PMID:17172441
- Zfp106: Zfp106<tm1a(KOMP)Wtsi>/Zfp106<tm1a(KOMP)Wtsi> PMID:26604141
- Atn1: Atn1<tm1Rexu>/Atn1<tm1Rexu> PMID:19681162
- Hexb: Hexb<tm1Rlp>/Hexb<tm1Rlp> PMID:10021458; Hexb<tm1Grv>/Hexb<tm1Grv> PMID:8789434; Hexb<tm1Rlp>/Hexb<+> PMID:10021458; 1 more
- Atad1: Atad1<tm1.1Vdaw>/Atad1<tm1.1Vdaw> PMID:21496646
- Mgrn1: Mgrn1<md-nc>/Mgrn1<md-nc> PMID:17075880
- Gsn: Gsn<tm1Djk>/Gsn<tm1Djk> PMID:9927495
- Gad2: Gad2<tm1Bae>/Gad2<tm1Bae> PMID:9391152; Gad2<tm1Oba>/Gad2<tm1Oba> PMID:10814732; Gad2<tm1Miya>/Gad2<tm1Miya> PMID:14676944
- Abraxas2: Abraxas2<tm1.2Bwng>/Abraxas2<+> PMID:28860160; Abraxas2<tm1.2Bwng>/Abraxas2<tm1.2Bwng> PMID:28860160
- Ak7: Ak7<Gt(OST434404)Lex>/Ak7<Gt(OST434404)Lex> PMID:21746835; Ak7<Tg(tetO-Hmox1)67Sami>/Ak7<Tg(tetO-Hmox1)67Sami> PMID:18776131
- Kitl: Kitl<Sl>/Kitl<Sl-d> PMID:319242; Kitl<Sl-3R>/Kitl<Sl-12R>; Kitl<Sl-12R>/Kitl<Sl-12R>; 1 more
- Vcpip1: Vcpip1<em1Zlou>/Vcpip1<em1Zlou> PMID:32649882
- Fgfr3: Fgfr3<tm1Dor>/Fgfr3<tm1Dor> PMID:8630492; Fgfr3<tm1.1Iwa>/Fgfr3<+> PMID:11406607; Fgfr3<tm5.1Cxd>/Fgfr3<+> PMID:11181569; 3 more
- Sptbn1: Sptbn1<tm1Mish>/Sptbn1<+> PMID:20739274
- Gsx1: Gsx1<tm1Ssp>/Gsx1<tm1Ssp> PMID:8631293
- Slit3: Slit3<tm1Dor>/Slit3<tm1Dor> PMID:12702769; Slit3<tm1.1Dor>/Slit3<tm1.1Dor> PMID:12702769
- Hey2: Hey2<tm1Kkb>/Hey2<tm1Kkb> PMID:23288164
- Slc3a1: Slc3a1<m1Crl>/Slc3a1<m1Crl> PMID:25048459
- Gstz1: Gstz1<tm1Pgb>/Gstz1<tm1Pgb> PMID:15277241
- Cebpe: Cebpe<tm1Kgx>/Cebpe<tm1Kgx> PMID:9371821
- Sumf1: Sumf1<Gt(RST760)Byg>/Sumf1<Gt(RST760)Byg> PMID:17360554
- Pold1: Pold1<tm1Bdp>/Pold1<tm1Bdp> PMID:12429860; Pold1<tm1Loeb>/Pold1<+> PMID:17785453; Pold1<tm2Loeb>/Pold1<+> PMID:17785453; 3 more
- Rnf220: Rnf220<em1.1Kust>/Rnf220<+> PMID:31291587
- Pou4f3: Pou4f3<tm1.1(HBEGF)Jsto>/Pou4f3<+> PMID:23100430
- Tet2: Tet2<Gt(AN0709)Wtsi>/Tet2<Gt(AN0709)Wtsi> PMID:21723201; Tet2<Gt(AN0709)Wtsi>/Tet2<+> PMID:21723201; Tet2<tm1.1Mjxu>/Tet2<tm1.1Mjxu> PMID:21803851; 1 more
- Cyld: Cyld<tm1Lex>/Cyld<tm1Lex> PMID:17053834
- Dcx: Dcx<tm1Caw>/Y PMID:12196578
- Pole: Pole<tm1.1Bdp>/Pole<tm1.1Bdp> PMID:19805137
- Arx: Arx<tm4Kki>/Y PMID:19605412; Arx<tm5Kki>/Y PMID:28602636; Arx<tm4Kki>/Y PMID:28602636
- Arhgdia (Rho GDP dissociation inhibitor alpha): Arhgdia<tm1Ytk>/Arhgdia<tm1Ytk> PMID:10498891
- Mzf1: Mzf1<tm1Ppp>/Mzf1<tm1Ppp> PMID:11445537
- Camk4: Camk4<tm1Arm>/Camk4<tm1Arm> PMID:11108293
- Ppib: Ppib<tm1.1Rjb>/Ppib<tm1.1Rjb> PMID:19997487

Further genes annotated to more specific terms (27):
- Uimc1 (ubiquitin interaction motif containing 1)
- Kpna1 (karyopherin subunit alpha 1)
- Ddr2 (discoidin domain receptor family, member 2)
- Atad5 (ATPase family, AAA domain containing 5)
- Spag17 (sperm associated antigen 17)
- Inhbb (inhibin beta-B)
- Becn1 (beclin 1, autophagy related)
- Oxt (oxytocin)
- Cul9 (cullin 9)
- Cdkn2c (cyclin dependent kinase inhibitor 2C)
- Smg1 (SMG1 nonsense mediated mRNA decay associated PI3K related kinase)
- Nrk (Nik related kinase)
- Cenpb (centromere protein B)
- Cdkn2a (cyclin dependent kinase inhibitor 2A)
- Men1 (multiple endocrine neoplasia 1)
- Smarcb1 (SWI/SNF related BAF chromatin remodeling complex subunit B1)
- Kcnn3 (potassium intermediate/small conductance calcium-activated channel, subfamily N, member 3)
- Gabrg2 (gamma-aminobutyric acid type A receptor, subunit gamma 2)
- Kalrn (kalirin, RhoGEF kinase)
- Hoatz (HOATZ cilia and flagella associated protein)
- Adam19 (ADAM metallopeptidase domain 19)
- Antxr2 (anthrax toxin receptor 2)
- Rbbp8 (retinoblastoma binding protein 8, endonuclease)
- Smad4 (SMAD family member 4)
- Galnt1 (polypeptide N-acetylgalactosaminyltransferase 1)
- Rbm38 (RNA binding motif protein 38)
- Nr1h2 (nuclear receptor subfamily 1, group H, member 2)
